Organism: Homo sapiens
Source: Rat Genome Database disease ontology annotations
Evidence codes: IAGP association of genotype and phenotype

Genes annotated directly (2):
- ARID2 (AT-rich interaction domain 2): IAGP from ClinVar PMID:26580448
- CTCF (CCCTC-binding factor): IAGP from ClinVar PMID:24130125

Disease: desmoplastic/nodular medulloblastoma
A medulloblastoma that is characterized by the presence of nodular, collagenous areas which do not contain reticulin, surrounded by hypercellular areas which contain an intercellular reticulin fiber network.
Identifier: DOID:3873
Synonyms: nodular medulloblastoma
Parent terms: is a medulloblastoma
